STAC
Homo sapiens, miEAA, miRTarBase mature

microRNAs (16):
hsa-miR-185-3p, hsa-miR-204-3p, hsa-miR-3192-3p, hsa-miR-4492, hsa-miR-4498, hsa-miR-4502, hsa-miR-4505, hsa-miR-4646-5p, hsa-miR-4747-5p, hsa-miR-4762-3p, hsa-miR-5001-5p, hsa-miR-5196-5p, hsa-miR-5787, hsa-miR-6828-5p, hsa-miR-6830-3p, hsa-miR-762
